Phenotype: Carotid paraganglioma
Species: Homo sapiens
Database: Human Phenotype Ontology gene annotations
Description: A paraganglioma (a neuroendocrine neoplasm) originating in a carotid artery.
Identifier: HP:0100635
Parent terms: is a Paraganglioma of head and neck; is a Abnormal carotid artery morphology

Genes with this phenotype in their diseases (1):
- SDHD (succinate dehydrogenase complex subunit D): pheochromocytoma/paraganglioma syndrome 1 (OMIM:168000, 2/25)
